glycogen storage disease IXc
Homo sapiens, GenCC gene-disease validity submissions

Identifier: MONDO:0013091

Genes (1):
- PHKG2 (phosphorylase kinase catalytic subunit gamma 2): definitive (autosomal recessive, ClinGen) PMID:6962066 PMID:8896567; strong (autosomal recessive, Genomics England PanelApp); strong (autosomal recessive, Labcorp Genetics (formerly Invitae)) PMID:8896567 PMID:17689125; strong (autosomal recessive, PanelApp Australia) PMID:8896567 PMID:9384616
